Organism: Schizosaccharomyces pombe
Source: PomBase single-locus phenotype annotations

Genes whose perturbation gives this phenotype (1):
- pha2 (prephenate dehydratase Pha2): pha2-1 (amino_acid_mutation, Not assayed or wild type, cell growth assay) PMID:17622533

Phenotype: growth auxotrophic for phenylalanine
Auxotrophy in which a cell is unable to synthesize phenylalanine, and therefore requires phenylalanine in the medium for vegetative cell growth.
Identifier: FYPO:0000041
Synonyms: growth auxotrophic for phenylalanine during vegetative growth; phenylalanine auxotrophy
Parent terms: is a auxotrophy
